prenylation
Mus musculus, Gene Ontology annotations

The covalent attachment of a prenyl group to a molecule; geranyl, farnesyl, or geranylgeranyl groups may be added.

Identifier: GO:0097354
Parent terms: is a metabolic process
Child terms with annotated genes: protein prenylation (10)
Aspect: biological process
Evidence codes: IMP mutant phenotype

Genes annotated directly (1):
- Atraid (all-trans retinoic acid induced differentiation factor): acts upstream of or within, IMP PMID:32434850

Further genes annotated to more specific terms (10):
- Aipl1 (aryl hydrocarbon receptor-interacting protein-like 1)
- Chm (CHM Rab escort protein)
- Chml (choroideremia-like)
- Cox10 (heme A:farnesyltransferase cytochrome c oxidase assembly factor 10)
- Fnta (farnesyltransferase, CAAX box, alpha)
- Fntb (farnesyltransferase, CAAX box, beta)
- Pggt1b (protein geranylgeranyltransferase type I, beta subunit)
- Plpp6 (phospholipid phosphatase 6)
- Rabggta (Rab geranylgeranyl transferase, a subunit)
- Rabggtb (Rab geranylgeranyl transferase, b subunit)
